Relations of Homo sapiens MPZL3 in curated interaction databases, through Pathway Commons

MPZL3 interacts with FLOT2 (IntAct/BioGRID) [PMID 26186194, 28514442, 33961781]; MPZL2 (IntAct/BioGRID) [PMID 21982860]; RIGI (BioGRID) [PMID 32513696]; SMYD2 (IntAct/BioGRID) [PMID 30021884]; TMEM79 (BioGRID) [PMID 33961781].